# Osteomalacia

Organism: Homo sapiens
Source: Harmonizome dataset CTD Gene-Disease Associations
Set type: disease
Association: gene-disease associations by manual literature curation
Measurement: association by literature curation

A bone remodeling disease that has_material_basis_in a vitamin D deficiency which results_in softening located_in bone. (Human Disease Ontology, DOID_10573)

Genes (29):
MEPE, CYP2C9, AR, ACTA1, PTH, POU3F1, CYP3A4, CXCL8, CMPK2, GLUL, S100A8, GPX2, RPA2, SPP1, CYP3A5, CDA, VDR, TPD52L1, E2F1, ABCC2, CD14, ITGA2, GNPDA2, IGF1, CYP3A7,
MMP1, IL6, TNF, VIM

Link: http://ctdbase.org/detail.go?type=disease&acc=MESH:D010018
